histone H4-K8 acetylation
Homo sapiens, miEAA, miRPathDB GO Biological process mature

microRNAs (3):
hsa-miR-3154, hsa-miR-21-5p, hsa-miR-4761-3p
